Gene set: abnormal trabecular bone mass
Species: Mus musculus (genes given as human orthologs)
Database: Harmonizome dataset MPO Gene-Phenotype Associations
Description: anomaly in the total amount of trabecular bone tissue contained in the skeleton (Mammalian Phenotype Ontology, MP_0010871)
Link: http://www.informatics.jax.org/searches/Phat.cgi?id=MP:0010871
Set type: phenotype
Association: gene-phenotype associations from phenotyping studies of knockout mice
Measurement: association by various assays depending on phenotype

Genes (27):
- LRP5 (LDL receptor related protein 5)
- MGP (matrix Gla protein)
- TOB1 (transducer of ERBB2, 1)
- ITGB2 (integrin subunit beta 2)
- CTSK (cathepsin K)
- SMURF1 (SMAD specific E3 ubiquitin protein ligase 1)
- LTBP3 (latent transforming growth factor beta binding protein 3)
- NLRP3 (NLR family pyrin domain containing 3)
- TCIRG1 (T cell immune regulator 1, ATPase H+ transporting V0 subunit a3)
- IL10 (interleukin 10)
- SIGLEC15 (sialic acid binding Ig like lectin 15)
- TYROBP (transmembrane immune signaling adaptor TYROBP)
- GAB2 (GRB2 associated binding protein 2)
- PPARG (peroxisome proliferator activated receptor gamma)
- SRC (SRC proto-oncogene, non-receptor tyrosine kinase)
- CNOT3 (CCR4-NOT transcription complex subunit 3)
- PKD1 (polycystin 1, transient receptor potential channel interacting)
- MMP13 (matrix metallopeptidase 13)
- PLXNA1 (plexin A1)
- NFIX (nuclear factor I X)
- CTHRC1 (collagen triple helix repeat containing 1)
- CD40 (CD40 molecule)
- CD40LG (CD40 ligand)
- TNFRSF11B (TNF receptor superfamily member 11b)
- DCSTAMP (dendrocyte expressed seven transmembrane protein)
- GSK3B (glycogen synthase kinase 3 beta)
- CSF1 (colony stimulating factor 1)
